phosphatidylserine decarboxylase activity
Sus scrofa, Gene Ontology annotations

Catalysis of the reaction: H+ + phosphatidyl-L-serine = CO2 + phosphatidylethanolamine.

Identifier: GO:0004609
Parent terms: is a carboxy-lyase activity
Aspect: molecular function
Evidence codes: IBA biological aspect of ancestor; IEA electronic annotation

Genes annotated directly (2):
- GOT1 (glutamic-oxaloacetic transaminase 1): enables, IEA
- PISD (phosphatidylserine decarboxylase): enables, IEA; IBA
